ESRRA (estrogen related receptor alpha)
Homo sapiens, ChEA3 tissue library, retina

Content: genes co-expressed with the factor in samples of this tissue

Co-expressed genes (300):
UBL4A MRPS34 GADD45GIP1 LSM4 MRPS26 CISD3 DDX54 PPP1R16A TSR3 MZT2B MACROD1 CYC1 RPUSD1 RCC1L ANTKMT PTGES2 ARL6IP4 NUBP2 NTMT1 DOHH NDUFS6 MRPS12 RUVBL2 MRPL41 POP7
METTL26 MRPS24 PLEKHH3 ABHD16B UQCRC1 MRPL4 ZNHIT2 SLX9 PRELID1 ECI1 NKX2-8 PDF MRM3 PIM3 PPAN MRPL23 BCL7B COMTD1 TMEM160 MIGA2 ZNF622 IFRD2 LONP1 LRFN4 YDJC
RBM42 CTU1 ZG16B NDUFC2 MRPL17 FLYWCH2 GRK2 MCRIP2 PGP RAB40C RHOG NR2F6 RP11-680G24.4 CHCHD2 NTHL1 FASTKD4 TSFM AURKAIP1 TRAP1 PAM16 ZBTB45P1 TIMM44 RELT UFSP1 AJM1
E4F1 DYNC2I2 UQCC3 POLR2J SIVA1 PPP1R35 MRM1 ZNF282 UQCC4 SLX1A EMC6 IMP3 MDH2 NHP2 BRMS1 WDR18 NSUN5 TSSC4 JTB CCNQ FARSA ANKRD9 PACSIN3 POLD2 DNPH1
NELFB RPUSD2 MCAT PELO STUM OGFR ADRM1 SELENOO MRPL28 LAGE3 DDX41 AVPI1 MRPL36 PLEKHF1 GRK6 NOSIP RP11-810P12.1 MZT2A CDC37 SIRT6 ARMC6 TOMM40 HES7 POLR2L SLC7A5P2
ZBTB7B MID1IP1 MRPL12 OXLD1 HSPBP1 HAGHL DNAJA3 PDAP1 POLRMT MRPL58 ABCF2 PSMG3 GTF2IRD1P1 FBXW5 TRMT61A ELAC2 DUSP9 MRPL14 CAPN15 TIGD5 STRA13 TACO1 HRAS FDX2 BOLA2
MED22 OAZ1 MFSD12 ENKD1 CLTA GRWD1 EXOSC4 ATG101 ARL2 TPRA1 RABL6 ROMO1 EMC8 WIPI2 SDHA C19orf48P YIF1B UBAC1 PPP2R3B ACAD9 RP11-977G19.10 RNF166 TRAF2 SAC3D1 CHLSN
NKX2-1 LENG9 SSTR1 CCDC124 COMMD5 NT5C CIAO3 DCTPP1 FASTK FADD ARRDC2 RAB5IF GNB1L HGH1 HNRNPA1P33 BUD31 MYPN ARPC5L MAFK NOL12 TMEM11 PYM1 NOP16 CDKN2A SNRPB
CENPB RIC8A METRN HOXC6 ZNF668 ENDOG TIMMDC1 PSMA7 PEX16 GTPBP6 MRPL24 ALYREF STUB1 CIAO2B ZFHX3 MTCH1 JADE2 ZBTB45P2 MCRIP2P1 RPL8 TPT1P12 LAMTOR2 ELOB HMG20B TRABD
NDUFAF8 AXIN1 IMP4 TNIP2 AIMP2 AGFG2 RPL35 DVL1 DDX56 SART1 ELMO3 STOML2 HGS TBL3 MYDGF TMEM187 PFDN2 CFAP119 MRGBP NOC4L HMBS TELO2 PPP4C PYCR3 KMT5AP1
NME3 RPS6KA4 RITA1 PEX10 CTBP1 H2AX ZNF511 EIF6 SHMT2 SERPINB6 TEDC1 OSBPL5 CARD11 TMEM223 PSMC3 PHB1 CYB5B TALDO1 RP11-438N5.2 GTF3C5 POLD1 LRWD1 MYZAP DUS3L DECR2
PSMB3 ARHGEF18 TKFC GET4 WDR46 ARRDC1 C1QBP TMEM238 BCKDHA HPS6 BORCS8-MEF2B SHROOM1 CCT3 MIEF2 ZNF787 ALDH7A1P1 IRAK1 TTLL12 ADISSP CEBPB SELENOH COA4 H3C9P RNASEH2A CTD-2583A14.10
